microRNA set: regulation of collagen catabolic process (GO:0010710)
Species: Mus musculus
Database: miEAA, GO Annotations indirect mature

microRNAs (4):
mmu-miR-223-3p, mmu-miR-362-5p, mmu-miR-124-3p, mmu-miR-26a-5p
